Organism: Homo sapiens
Source: GenCC gene-disease validity submissions

Genes (1):
- CBL (Cbl proto-oncogene): strong (autosomal dominant, Ambry Genetics); definitive (autosomal dominant, ClinGen) PMID:20619386 PMID:20951944; strong (autosomal dominant, Genomics England PanelApp) PMID:19571318 PMID:20543203; strong (autosomal dominant, Labcorp Genetics (formerly Invitae)) PMID:25952305 PMID:34026204; 2 more

Disease: CBL-related disorder
Identifier: MONDO:0013308
